FOXC2 (forkhead box C2)
Homo sapiens, TFLink, small-scale evidence

Targets (1):
- ANGPT2 (angiopoietin 2): inferred by curator [TRRUST]; PMID 20213583, 29087512
